oxidative stress resistance: decreased (hydrogen peroxide)
Candida albicans SC5314, Candida Genome Database phenotype annotations

Parent terms: is a oxidative stress resistance: decreased

Genes whose perturbation gives this phenotype (96):
- SOD6 (Sod6p): null, homozygous diploid, classical genetics PMID:42319782
- TPK1 (cAMP-dependent protein kinase catalytic subunit TPK1): null, homozygous diploid, classical genetics PMID:19391100
- TUP1 (chromatin-silencing transcriptional regulator): null, homozygous diploid, classical genetics PMID:11737641
- MPS1 (serine/threonine/tyrosine protein kinase): repressible, heterozygous diploid, classical genetics, repressing conditions (met/cys) PMID:25025778
- SSN3 (cyclin-dependent serine/threonine protein kinase): null, homozygous diploid, classical genetics PMID:20140194
- GPX3 (Gpx3p): null, homozygous diploid, classical genetics PMID:23706023
- SSK2 (mitogen-activated protein kinase kinase kinase): null, homozygous diploid, classical genetics PMID:17804815
- SNF5 (Snf5p): null, homozygous diploid, classical genetics PMID:38760885
- YBP1 (Ybp1p): null, homozygous diploid, classical genetics PMID:23706023
- STH1: repressible, heterozygous diploid, classical genetics, repressing conditions PMID:35398216
- WSS1: null, homozygous diploid, classical genetics PMID:40702097; reduction of function, homozygous diploid, classical genetics PMID:40702097
- ARF1 (Arf1p): null, homozygous diploid, classical genetics PMID:29603662
- GRX3 (monothiol glutaredoxin): null, homozygous diploid, classical genetics PMID:32525871
- HOG1 (mitogen-activated protein kinase): null, homozygous diploid, classical genetics PMID:20140194; null, homozygous diploid, classical genetics PMID:20608985; null, homozygous diploid, classical genetics, increased sensitivity to high-dose peroxide stress, but not low-dose peroxide stress PMID:16339080; 3 more
- SRR1 (Srr1p): null, homozygous diploid, classical genetics PMID:21841121; null, homozygous diploid, classical genetics PMID:22164221; reduction of function, homozygous diploid, classical genetics PMID:22164221
- PRN1 (Prn1p): null, homozygous diploid, classical genetics PMID:38790632; null, heterozygous diploid, classical genetics PMID:38790632
- NRG1 (Nrg1p): null, homozygous diploid, classical genetics PMID:11737641; null, homozygous diploid, classical genetics PMID:11532938
- VPS51 (Vps51p): null, homozygous diploid, classical genetics PMID:19700637
- TIP41 (Tip41p): null, homozygous diploid, classical genetics PMID:26851402
- DPB4 (DNA polymerase epsilon noncatalytic subunit): null, homozygous diploid, classical genetics PMID:39207097
- CAT1 (catalase A): null, heterozygous diploid, classical genetics, sensitivity is intermediate between that of the homozygous null mutant and wild type PMID:12906099; null, homozygous diploid, classical genetics PMID:12906099; null, homozygous diploid, classical genetics PMID:9573075
- CIP1 (Cip1p): null, homozygous diploid, classical genetics PMID:16339733
- PDE2 (3',5'-cyclic-nucleotide phosphodiesterase): null, homozygous diploid, classical genetics PMID:17614954
- TFP1 (H(+)-transporting V1 sector ATPase subunit A): null, homozygous diploid, classical genetics PMID:33291030; null, homozygous diploid, classical genetics PMID:25220074
- SKN7 (kinase-regulated stress-responsive transcription factor): null, homozygous diploid, classical genetics PMID:15039366; null, homozygous diploid, systematic mutation set, strongly sensitive PMID:20041210
- STE11 (mitogen-activated protein kinase kinase kinase): null, homozygous diploid, classical genetics PMID:20140194
- GAL10 (bifunctional UDP-glucose 4-epimerase/aldose 1-epimerase): null, homozygous diploid, classical genetics PMID:17178245
- CCZ1: null, homozygous diploid, classical genetics PMID:26471407
- ADA2 (chromatin-binding transcription regulator): null, homozygous diploid, classical genetics PMID:19279142
- PDE1 (3',5'-cyclic-nucleotide phosphodiesterase PDE1): null, homozygous diploid, classical genetics PMID:17614954
- YVC1 (Yvc1p): null, homozygous diploid, classical genetics PMID:25308698
- MAS1 (Mas1p): repressible, heterozygous diploid, classical genetics, repressing conditions (doxycycline), doxycyclin-repressible tetO promoter PMID:29082232
- VPS11 (tethering complex subunit): reduction of function, heterozygous diploid, classical genetics, slight increase PMID:16215175; null, homozygous diploid, classical genetics PMID:16215175
- PHO84 (phosphate transporter): null, homozygous diploid, classical genetics PMID:30059535
- UBI4 (ubiquitin): null, homozygous diploid, classical genetics PMID:21269335
- YDJ1 (type I HSP40 co-chaperone): null, homozygous diploid, classical genetics PMID:29082232
- ECM7 (Ecm7p): null, homozygous diploid, classical genetics PMID:23769872
- NIK1 (Nik1p): null, homozygous diploid, classical genetics PMID:15470110
- CCH1 (Cch1p): null, homozygous diploid, classical genetics PMID:22886468
- SSN8 (cyclin-dependent protein serine/threonine kinase regulator): null, homozygous diploid, classical genetics PMID:20140194
- CFL1 (Cfl1p): null, homozygous diploid, classical genetics PMID:24631590
- ESA1 (NuA4 histone acetyltransferase complex catalytic subunit): null, homozygous diploid, classical genetics PMID:23355007
- CAALFM_C107630WA (monothiol glutaredoxin): null, homozygous diploid, classical genetics PMID:32525871
- ADH1 (Adh1p): null, homozygous diploid, classical genetics PMID:24607541
- ALO1 (D-arabinono-1,4-lactone oxidase): null, homozygous diploid, classical genetics PMID:11349062
- PHO4 (phosphate-sensing transcription factor): null, homozygous diploid, systematic mutation set PMID:27458452
- TPS2 (trehalose-phosphatase): null, homozygous diploid, classical genetics PMID:19231283
- ATP1 (F1F0 ATP synthase subunit alpha): null, homozygous diploid, classical genetics PMID:28280492
- RAD50 (MRX complex DNA-binding subunit): null, homozygous diploid, classical genetics PMID:17965250
- MMS21 (SUMO ligase): null, homozygous diploid, classical genetics PMID:30530734
- GEM1: null, homozygous diploid, classical genetics PMID:29326680
- CTR1 (high-affinity Cu transporter): null, homozygous diploid, classical genetics, sensitivity is rescued by exogenous copper PMID:12777486
- CAP1 (DNA-binding transcription factor): null, homozygous diploid, systematic mutation set, severely sensitive PMID:20041210; null, homozygous diploid, classical genetics, increased sensitivity to high- or low-dose peroxide stress PMID:16339080; null, homozygous diploid, classical genetics PMID:20608985; 3 more
- TRX1 (thioredoxin): null, homozygous diploid, classical genetics PMID:20679492
- NDT80 (transcription factor): null, homozygous diploid, systematic mutation set, strongly sensitive PMID:20041210
- HOF1 (formin-binding protein): null, homozygous diploid, classical genetics PMID:31940254
- MRS4 (Fe(2+) transporter): null, homozygous diploid, classical genetics PMID:22846114
- RAS1 (Ras family GTPase): null, homozygous diploid, classical genetics PMID:19759180
- AFT2 (Aft2p): null, homozygous diploid, classical genetics PMID:23626810
- ARP1 (actin-related protein 1): null, homozygous diploid, classical genetics PMID:33363697
- OMA1: null, homozygous diploid, classical genetics PMID:27325672
- RVS161 (amphiphysin-like protein): null, homozygous diploid, classical genetics PMID:19596778
- SPT8: null, homozygous diploid, classical genetics PMID:35350439
- MRE11 (MRX complex nuclease subunit): null, homozygous diploid, classical genetics PMID:17965250
- TAF12L: null, homozygous diploid, classical genetics PMID:28275052
- SAC6 (fimbrin): overexpression, homozygous diploid, classical genetics PMID:27275845
- GOA1 (Goa1p): null, homozygous diploid, classical genetics PMID:19717740
- CAALFM_C208100WA (uncharacterized protein): overexpression, homozygous diploid, classical genetics PMID:27121326
- GST2 (glutathione S-transferase GST2): null, homozygous diploid, classical genetics PMID:24931501
- RAD32 (DNA-directed DNA polymerase eta): null, homozygous diploid, classical genetics PMID:29907984
- ECM33 (Ecm33p): null, homozygous diploid, classical genetics PMID:26870022
- VMA2 (H(+)-transporting V1 sector ATPase subunit B): repressible, heterozygous diploid, classical genetics, repressing conditions (doxycycline) PMID:25038082
- HFL1 (DNA polymerase epsilon noncatalytic subunit): reduction of function, heterozygous diploid, classical genetics, N-terminal deletion mutant phenocopies null PMID:39207097; null, homozygous diploid, classical genetics PMID:39207097
- YFH1 (ferroxidase): null, homozygous diploid, classical genetics PMID:15469520
- COQ3 (hexaprenyldihydroxybenzoate methyltransferase): null, homozygous diploid, classical genetics PMID:26325183
- SOD5 (Sod5p): null, heterozygous diploid, classical genetics, minimal media PMID:14617819; null, homozygous diploid, classical genetics, minimal media PMID:14617819
- QCR8 (ubiquinol--cytochrome-c reductase subunit 8): null, homozygous diploid, classical genetics PMID:41358723
- WOR1 (transcription factor WOR1): overexpression, homozygous diploid, classical genetics PMID:36294593
- BST1: null, homozygous diploid, classical genetics PMID:27708385
- RVS167 (amphiphysin): null, homozygous diploid, classical genetics PMID:19596778
- HAP2 (Hap2p): null, homozygous diploid, classical genetics PMID:40937141
- SLP3: overexpression, homozygous diploid, classical genetics, liquid media PMID:29389961
- CHK1 (Chk1p): null, homozygous diploid, classical genetics PMID:15470110; null, homozygous diploid, classical genetics PMID:20140194
- VPS34 (phosphatidylinositol 3-kinase): null, homozygous diploid, classical genetics PMID:20140194
- CUB1: null, heterozygous diploid, classical genetics PMID:38790632
- RPS4A (40S ribosomal protein eS4): null, homozygous diploid, classical genetics PMID:26952720
- DDR48 (DNA damage-responsive protein 48): null, heterozygous diploid, classical genetics PMID:18509269
- RAD52 (recombinase): null, homozygous diploid, classical genetics, similar slight sensitivity seen with menadione or tBOOH PMID:20206282; null, homozygous diploid, classical genetics PMID:17965250
- MAD2 (spindle checkpoint protein): null, homozygous diploid, classical genetics PMID:31817479; null, homozygous diploid, classical genetics PMID:12100546
- SET1 (histone methyltransferase): null, homozygous diploid, classical genetics PMID:34696687
- SSK1 (mitogen-activated protein kinase kinase kinase): null, homozygous diploid, classical genetics PMID:14555484; reduction of function, heterozygous diploid, classical genetics PMID:17038117
- PBS2 (mitogen-activated protein kinase kinase): null, homozygous diploid, classical genetics PMID:20140194; null, homozygous diploid, classical genetics PMID:15817773
- PLC1 (phosphatidylinositol phospholipase C): null, heterozygous diploid, classical genetics PMID:16207920
- RAD51 (recombinase): null, homozygous diploid, classical genetics, similar slight sensitivity seen with menadione or tBOOH PMID:20206282
- GLR1 (glutathione-disulfide reductase): null, homozygous diploid, classical genetics PMID:26039593
- GIN4 (protein kinase): null, homozygous diploid, classical genetics PMID:20140194
